pontocerebellar hypoplasia type 2C
Danio rerio, Alliance of Genome Resources disease annotations

A severe pontocerebellar hypoplasia that is characterized by progressive microcephaly, extrapyramidal dyskinesia, seizure and failure to thrive, has material basis in autosomal recessive inheritance of mutation in the TSEN34 gene.

Identifier: DOID:0060269
Synonyms: PCH2C; TSEN34-RELATED CONDITION
Parent terms: is a autosomal recessive disease; is a pontocerebellar hypoplasia type 2
Evidence codes: IEA electronic annotation

Associated genes (1):
- tsen34 (TSEN34 tRNA splicing endonuclease subunit): implicated via orthology, IEA based on TSEN34 (Hsa)
